Class I MHC mediated antigen processing & presentation
Homo sapiens, Harmonizome dataset Reactome Pathways 2014

Link: http://www.reactome.org/PathwayBrowser/#/R-HSA-983169
Set type: pathway

Genes (255):
ANAPC1, ANAPC10, ANAPC11, ANAPC13, ANAPC2, ANAPC4, ANAPC5, ANAPC7, ARIH2, ASB1, ASB10, ASB11, ASB12, ASB13, ASB14, ASB15, ASB16, ASB17, ASB18, ASB2, ASB3, ASB4, ASB5, ASB6, ASB7,
ASB8, ASB9, ATG7, B2M, BLMH, BTRC, CALR, CANX, CBLB, CD207, CD36, CDC16, CDC20, CDC23, CDC26, CDC27, CDC34, CTSL, CTSS, CTSV, CUL1, CUL2, CUL3, CUL5, CUL7,
CYBA, CYBB, DCAF1, DET1, DTX3L, DZIP3, ELOB, ELOC, ERAP1, ERAP2, FBXO17, FBXO2, FBXO27, FBXO3, FBXO4, FBXO44, FBXO6, FBXW11, FBXW7, FBXW8, FCGR1A, FCGR1BP, FZR1, GAN, HECTD3,
HERC2, HLA-A, HLA-B, HLA-C, HLA-E, HLA-F, HLA-G, HSPA5, HUWE1, ITCH, ITGAV, ITGB5, KEAP1, KLHL13, KLHL20, KLHL21, KLHL9, LNPEP, LRR1, LRRC41, LRSAM1, MGRN1, MKRN1, MRC1, MRC2,
NCF1, NCF2, NCF4, NEDD4, NEDD4L, NPEPPS, PDIA3, PJA1, PJA2, PRKN, PSMA1, PSMA2, PSMA3, PSMA4, PSMA5, PSMA6, PSMA7, PSMA8, PSMB1, PSMB10, PSMB11, PSMB2, PSMB3, PSMB4, PSMB5,
PSMB6, PSMB7, PSMB8, PSMB9, PSMC1, PSMC2, PSMC3, PSMC4, PSMC5, PSMC6, PSMD1, PSMD10, PSMD11, PSMD12, PSMD13, PSMD14, PSMD2, PSMD3, PSMD4, PSMD5, PSMD6, PSMD7, PSMD8, PSMD9, PSME1,
PSME2, PSME3, PSME4, PSMF1, RBCK1, RBX1, RCHY1, RNF111, RNF123, RNF138, RNF144B, RNF182, RNF19B, RNF220, RNF25, RNF34, RNF4, RNF41, RNF6, RPS27A, SAR1B, SEC13, SEC23A, SEC24A, SEC24B,
SEC24C, SEC24D, SEC31A, SEC61A1, SEC61A2, SEC61B, SEC61G, SKP1, SKP2, SMURF1, SMURF2, SOCS1, SOCS3, SPSB1, SPSB2, SPSB4, STUB1, TAP1, TAP2, TAPBP, TPP2, TRIM11, TRIM21, TRIM32, TRIM36,
TRIM37, TRIM63, TRIM9, TRIP12, UBA1, UBA3, UBA5, UBA52, UBA6, UBA7, UBB, UBC, UBE2A, UBE2B, UBE2C, UBE2D1, UBE2D2, UBE2D3, UBE2D4, UBE2E1, UBE2E2, UBE2E3, UBE2F, UBE2G1, UBE2G2,
UBE2H, UBE2J1, UBE2J2, UBE2K, UBE2L3, UBE2L6, UBE2M, UBE2N, UBE2O, UBE2Q1, UBE2Q2, UBE2R2, UBE2S, UBE2U, UBE2V1, UBE2V2, UBE2W, UBE2Z, UBE3A, UBE3B, UBE3C, UBE4A, UBOX5, UBR1, UBR2,
UBR4, VHL, WSB1, WWP1, ZBTB16
